GO term: fungal-type cell wall beta-glucan biosynthetic process
Species: Schizosaccharomyces pombe
Database: Gene Ontology annotations
Description: The chemical reactions and pathways resulting in the formation of beta-glucans, compounds composed of glucose residues linked by beta-D-glucosidic bonds, found in the walls of fungal cells.
Identifier: GO:0070880
Synonyms: fungal-type cell wall beta-glucan anabolism; fungal-type cell wall beta-glucan biosynthesis; fungal-type cell wall beta-glucan formation; fungal-type cell wall beta-glucan synthesis
Parent terms: is a cell wall beta-glucan biosynthetic process; is a fungal-type cell wall polysaccharide biosynthetic process; is a fungal-type cell wall beta-glucan metabolic process
Child terms with annotated genes: ascospore wall beta-glucan biosynthetic process (2); fungal-type cell wall (1->3)-beta-D-glucan biosynthetic process (11)
Aspect: biological process
Evidence codes: IBA biological aspect of ancestor; IMP mutant phenotype

Genes annotated directly (2):
- chr4 (SEL1/TPR repeat protein1, 3-beta-glucan synthase regulatory factor Chf3/Chr4): involved in, IMP PMID:19237545
- smi1 (beta-glucan synthase adaptor protein Smi1): involved in, IBA

Further genes annotated to more specific terms (11):
gas1, gas5, SPOM_SPBP23A10.11C, SPOM_SPBC19C7.04C, bgs4, bgs3, gas2, bgs1, bgs2, mug9, gas4
